GO term: ER to Golgi transport vesicle membrane
Species: Arabidopsis thaliana
Database: Gene Ontology annotations
Description: The lipid bilayer surrounding a vesicle transporting substances from the endoplasmic reticulum to the Golgi.
Identifier: GO:0012507
Synonyms: COPII coated vesicle membrane; endoplasmic reticulum to Golgi transport vesicle membrane; endoplasmic reticulum-Golgi transport vesicle membrane; ER to Golgi constitutive secretory pathway transport vesicle membrane; ER-Golgi transport vesicle membrane
Parent terms: is a transport vesicle membrane; is a coated vesicle membrane; part of COPII-coated ER to Golgi transport vesicle
Child terms with annotated genes: COPII vesicle coat (17)
Aspect: cellular component
Evidence codes: IBA biological aspect of ancestor; IEA electronic annotation

Genes annotated directly: located in, IEA (12):
- AT1G05780 (Vacuolar ATPase assembly integral membrane protein VMA21-like domain-containing protein)
- ERMO2 (Sec23/Sec24 protein transport family protein)
- AT1G05520 (Sec23/Sec24 protein transport family protein)
- AT4G32640 (Sec23/Sec24 protein transport family protein)
- AT5G43670 (Sec23/Sec24 protein transport family protein)
- CEF (uncharacterized protein)
- AT2G21630 (Sec23/Sec24 protein transport family protein)
- AT3G23660 (Sec23/Sec24 protein transport family protein)
- AT4G01810 (Sec23/Sec24 protein transport family protein)
- AT4G14160 (Sec23/Sec24 protein transport family protein)
- AT2G27460 (sec23/sec24 transport family protein)
- AT2G31710 (Vacuolar ATPase assembly integral membrane protein VMA21-like domain-containing protein)

Genes annotated directly: is active in, IBA (13):
NPSN12, SEC22, VTI13, VTI1B, NPSN11, AT5G47490, AT5G52270, AT5G47480, SGR4, NPSN13, MEMB12, MEMB11, GC6

Further genes annotated to more specific terms (7):
- AT3G63460 (transducin family protein / WD-40 repeat family protein)
- SAR1B (secretion-associated RAS 1B)
- SAR2 (secretion-associated RAS super family 2)
- AT1G18830 (Transducin/WD40 repeat-like superfamily protein)
- AT3G01340 (Transducin/WD40 repeat-like superfamily protein)
- SARA1A (secretion-associated RAS super family 1)
- AT2G30050 (transducin family protein / WD-40 repeat family protein)
